Organism: Homo sapiens
Source: Probes & Drugs

Targets (27):
- ALDH1A1 (aldehyde dehydrogenase 1 family member A1): biochemical pActivity 4.6
- ALOX12 (arachidonate 12-lipoxygenase, 12S type): biochemical pActivity 4.5
- AMPC: biochemical pActivity 4.0
- ATM (ATM serine/threonine kinase): biochemical pActivity 4.5
- BLM (BLM RecQ like helicase): biochemical pActivity 4.45
- CTNNB1 (catenin beta 1): cellular pActivity 5.43
- FBXO3 (F-box protein 3): biochemical pActivity 4.8
- FFP: biochemical pActivity 4.5
- FTL (ferritin light chain): biochemical pActivity 4.7
- GAA (alpha glucosidase): biochemical pActivity 4.55
- HTT (huntingtin): biochemical pActivity 5.15
- KDM4E (lysine demethylase 4E): biochemical pActivity 4.65
- KMT2A (lysine methyltransferase 2A): biochemical pActivity 5.22
- LMNA (lamin A/C): biochemical pActivity 5.35
- MAPT (microtubule associated protein tau): biochemical pActivity 4.8
- MEN1 (menin 1): biochemical pActivity 5.22
- NLRP1 (NLR family pyrin domain containing 1): biochemical pActivity 4.71
- NPSR1 (neuropeptide S receptor 1): biochemical pActivity 5.1
- PHKA2 (phosphorylase kinase regulatory subunit alpha 2): biochemical pActivity 4.65
- PKM (pyruvate kinase M1/2): biochemical pActivity 4.6
- POLB (DNA polymerase beta): biochemical pActivity 4.8
- RECQL (RecQ like helicase): biochemical pActivity 4.45
- RORC (RAR related orphan receptor C): biochemical pActivity 5.28
- TGR: biochemical pActivity 4.3
- THRB (thyroid hormone receptor beta): biochemical pActivity 4.45
- USP2 (ubiquitin specific peptidase 2): biochemical pActivity 4.65
- XBP1 (X-box binding protein 1): biochemical pActivity 5.62

Compound: DITHIAZANINE
